CTD Gene-Disease Associations
Organism: Homo sapiens
Source: Harmonizome
Disease-gene interactions from manually curated literature

SLEN1 (SYSTEMIC LUPUS ERYTHEMATOSUS WITH NEPHRITIS, SUSCEPTIBILITY TO, 1)
FSHR (OVARIAN DYSGENESIS 1)
SCN4A (Paramyotonia congenita of Von Eulenburg)
MIR2861 (BONE MINERAL DENSITY QUANTITATIVE TRAIT LOCUS 15)
ADFN (Albinism deafness syndrome)
PON1 (MICROVASCULAR COMPLICATIONS OF DIABETES, SUSCEPTIBILITY TO, 5)
SNAP29 (Cerebral dysgenesis, neuropathy, ichthyosis, and palmoplantar keratoderma syndrome)
HDLCQ4 (HIGH DENSITY LIPOPROTEIN CHOLESTEROL LEVEL QUANTITATIVE TRAIT LOCUS 4)
APOE (Alzheimer disease type 2)
IHPS2 (Pyloric Stenosis, Infantile Hypertrophic, 2)
ASRT3 (ASTHMA-RELATED TRAITS, SUSCEPTIBILITY TO, 3)
CGA (Adrenal Gland Diseases)
NLRP1 (VITILIGO-ASSOCIATED MULTIPLE AUTOIMMUNE DISEASE SUSCEPTIBILITY 1)
SLC35D1 (Schneckenbecken dysplasia)
SLC20A1, AKT1 (Aortic Valve, Calcification of)
MCOLN1 (Corneal Dystrophy, Lisch Epithelial)
MGP, NOTCH1 (AORTIC VALVE DISEASE 1)
DNAI2 (Ciliary Dyskinesia, Primary, 9)
CXCL8, TLR2 (Eye Infections, Bacterial)
NRP1, FAS, TNFRSF10B, CAT (Cranial Nerve Diseases)
SLC16A12 (Cataract, Juvenile, With Microcornea And Glucosuria)
DIS3L2 (Nephroblastomatosis, fetal ascites, macrosomia and Wilms tumor)
FGF9 (Multiple Synostoses Syndrome 3)
PINK1 (Parkinson Disease 6, Autosomal Recessive Early-Onset)
APOB, APOA1, TTPA (Ataxia with vitamin E deficiency; Ataxia with vitamin E deficiency (AVED) is a neurodegenerative disease belonging to the inherited cerebellar ataxias. It is mainly characterized by progressive spino-cerebellar ataxia, loss of proprioception, areflexia, and is associated with a marked deficiency in vitamin E. (Orphanet Rare Disease Ontology, Orphanet_96))
TGM5 (Peeling skin syndrome, acral type)
BMP15 (Ovarian Dysgenesis 2)
KRT8, KRT18 (Cirrhosis, Familial)
MOGS (Congenital Disorder Of Glycosylation, Type IIB)
SERPINC1 (Antithrombin III Deficiency; An inherited blood coagulation disease characterized by the tendency to form clots in the veins. (Human Disease Ontology, DOID_3755))
